spontaneous neurotransmitter secretion
Homo sapiens, Gene Ontology annotations

Neurotransmitter secretion that occurs in the absence of the action of a secretagogue or a presynaptic action potential.

Identifier: GO:0061669
Synonyms: stimulus-independent neurotransmitter secretion
Parent terms: is a neurotransmitter secretion; part of spontaneous synaptic transmission
Aspect: biological process
Evidence codes: IEA electronic annotation; ISS sequence or structural similarity

Genes annotated directly (2):
- RIMS2 (regulating synaptic membrane exocytosis 2): involved in, ISS (occurs in hippocampal neuron; occurs in excitatory synapse); ISS (occurs in hippocampal neuron; occurs in inhibitory synapse)
- STX1B (syntaxin 1B): involved in, IEA
